Organism: Caenorhabditis elegans
Source: Gene Ontology annotations
Aspect: biological process
Evidence codes: IBA biological aspect of ancestor; IDA direct assay; IEA electronic annotation; IGI genetic interaction; IMP mutant phenotype

Genes annotated directly (5):
- gtf-2E1 (HTH TFE/IIEalpha-type domain-containing protein): involved in, IDA PMID:11113176; IEA; IBA
- gtf-2E2: involved in, IDA PMID:11113176; IEA; IBA
- taf-1: involved in, IGI with cbp-1 PMID:14726532; IMP PMID:14726532
- taf-2: involved in, IMP PMID:14726532; IBA
- taf-4: involved in, IMP PMID:11566890; IBA

Genes annotated directly: involved in, IBA (15):
cdk-7, cyh-1, F10E9.4, gtf-2H2C, gtf-2H3, gtf-2H4, mdt-8, mnat-1, rpb-2, rpb-4, rpb-7, rpb-9, taf-10, taf-5, taf-8

Genes annotated directly: involved in, IEA; IBA (4):
gtf-2F1, gtf-2F2, pqn-51, xpb-1

Genes annotated directly: involved in, IEA (10):
gtf-2H5, taf-11.1, taf-7.2, taf-7.1, taf-6.2, taf-6.1, gtf-2A2, taf-11.3, taf-11.2, B0336.13

Further genes annotated to more specific terms (11):
- taf-9
- wdr-5.1 (WD repeat-containing protein wdr-5.1)
- ints-2 (INTegrator complex Subunit homolog)
- ttb-1
- lex-1 (Tat-binding homolog 7)
- taf-12
- ints-4 (Integrator complex subunit 4/Protein SIEL C-terminal Ig-like domain-containing protein)
- ints-7 (Integrator complex subunit 7)
- ints-1 (Integrator complex subunit 1 RPB2-binding domain-containing protein)
- tam-1 (RING-type domain-containing protein)
- dro-1 (Protein Dr1)

GO term: transcription initiation at RNA polymerase II promoter
A transcription initiation process that takes place at a RNA polymerase II gene promoter. Messenger RNAs (mRNA) genes, as well as some non-coding RNAs, are transcribed by RNA polymerase II.
Identifier: GO:0006367
Synonyms: transcription initiation from Pol II promoter; transcription initiation from RNA polymerase II promoter
Parent terms: is a DNA-templated transcription initiation; part of transcription by RNA polymerase II
Child terms with annotated genes: transcriptional start site selection at RNA polymerase II promoter (1); transcription initiation-coupled chromatin remodeling (3); RNA polymerase II preinitiation complex assembly (14); RNA polymerase II transcription initiation surveillance (4)
